Organism: Caenorhabditis elegans
Source: WormEnrichr library GO Biological Process AutoRIF Predicted zscore
Set type: genes predicted for the term from their co-expression with genes already linked to it

Genes (200):
aat-3, acy-3, aex-3, ajm-1, alg-1, apa-2, atgp-1, attf-4, B0198.3, bam-2, bar-1, blmp-1, bug-1, C14A4.12, C24A8.6, C34F6.10, camt-1, cdh-1, clc-8, crim-1, cst-2, ctbp-1, daf-19, daf-3, daf-5,
ddr-2, dep-1, dgn-1, din-1, dip-2, dlg-1, dlk-1, dnbp-1, dpy-21, dyc-1, dyn-1, dys-1, egl-10, egl-15, egl-19, egl-30, egl-44, egl-8, eps-8, exc-5, exc-7, F07C6.4, F14B8.5, F26F12.3, F28C1.3,
F32B5.7, F40B5.2, F43B10.1, F46G10.2, fbxl-1, fln-2, fmil-1, frm-3, frm-5.1, frm-7, gfrl-1, gid-2, gly-6, gpb-1, H10E21.5, hda-4, hif-1, hlb-1, hlh-30, hpk-1, ikb-1, inx-1, ist-1, jac-1, jmjd-3.1,
jph-1, K02A6.3, K05F1.6, K09F5.6, K10C3.4, kin-2, kin-29, klc-2, klp-4, kpc-1, ldb-1, let-526, let-756, lev-10, lin-17, lin-18, lin-59, lit-1, lrch-1, lron-11, M02E1.1, madd-2, magi-1, mdl-1, mdt-15,
mef-2, mfsc-1, mig-10, mig-38, miz-1, mlk-1, mml-1, mnk-1, mrp-1, myrf-2, ncam-1, ncr-1, nhr-1, nhr-14, nhr-3, nhr-45, nhr-46, nhr-88, nhx-4, nlg-1, nlr-1, nrx-1, nsy-1, olrn-1, par-1,
pde-4, peb-1, pes-4, plc-1, plx-2, pry-1, ptp-1, ptp-3, R03H10.2, R04E5.8, rbc-1, rho-1, rig-1, rig-3, rpm-1, scd-1, sea-2, sek-1, sem-4, shn-1, slo-1, sma-9, soc-2, soc-3, spc-1,
spv-1, sup-37, syd-9, syg-1, syx-2, T01D3.3, T01E8.1, T13H5.1, T23F2.2, T28D6.4, tax-6, tmem-184, toca-1, toe-4, tpa-1, tps-1, ttx-1, ttyh-1, tub-2, unc-103, unc-13, unc-14, unc-2, unc-33, unc-34,
unc-36, unc-43, unc-44, unc-49, unc-51, unc-53, unc-70, unc-73, unc-83, vab-3, vhp-1, W03G11.4, W06H8.6, wdfy-3, wdr-62, Y43F8C.3, Y54G2A.26, Y64G10A.7, zag-1, ZC190.4, zfh-2, zfp-1, ZK470.2, zoo-1, ztf-22

Gene list: negative regulation of nematode larval development (GO:0061064)
